Disease: Primary congenital hypothyroidism
Species: Homo sapiens
Database: DisGeNET, all sources
UMLS: C3715197
Class: Disease or Syndrome

Score below 0.1, mostly text-mined (6):
- NKX2-1 (NK2 homeobox 1)
- TPO (thyroid peroxidase)
- TSHR (thyroid stimulating hormone receptor)
- PAX8 (paired box 8)
- FOXE1 (forkhead box E1)
- TTF2 (transcription termination factor 2)
